Gene list: Hair Color
Species: Homo sapiens
Database: Enrichr library DisGeNET
Set type: genes associated with a disease
Resource: https://www.disgenet.org

Genes (19):
CDK10, AFG3L1P, SLC24A4, SPATA33, OCA2, ANKRD11, EXOC2, IRF4, FANCA, SLC45A2, TPCN2, HERC2, CDK5RAP1, DEF8, ST3GAL4, MC1R, KIRREL3, DPEP1, DRC4
